# 3,5-Diamino-4-phenylazopyrazole

Organism: Homo sapiens
Source: DSigDB
Evidence: PubChem bioassay activity

Targets (3):
- GFER (growth factor, augmenter of liver regeneration): AC50_uM 6.016 uM
- GMNN (geminin DNA replication inhibitor): Potency 16.3601 uM
- IL1B (interleukin 1 beta)
